Organism: Schizosaccharomyces pombe
Source: PomBase single-locus phenotype annotations

Genes whose perturbation gives this phenotype (1):
- cdc12 (cytokinetic formin Cdc12): cdc12-6A (amino_acid_mutation, Not assayed or wild type, microscopy) PMID:29343550; cdc12-6D (amino_acid_mutation, Not assayed or wild type, microscopy) PMID:29343550

Phenotype: normal F-actin level in actomyosin contractile ring during anaphase B
A physical cellular phenotype observed in the vegetative growth phase of the life cycle in which the amount of filamentous actin (F-actin) in the actomyosin contractile ring is normal (i.e. indistinguishable from wild type) during mitotic anaphase B.
Identifier: FYPO:0004741
Synonyms: normal abundance of actin in actomyosin contractile ring in anaphase B; normal actomyosin contractile ring F-actin level during anaphase B; normal F-actin level in actomyosin contractile ring during anaphase B during vegetative growth; normal F-actin level in contractile ring during anaphase B; normal F-actin level in cytokinetic contractile ring during anaphase B; normal filamentous actin level in actomyosin contractile ring during anaphase B
Parent terms: is a normal actomyosin contractile ring
